Organism: Danio rerio
Source: FishEnrichr library GO Biological Process 2018
Set type: genes annotated to a Gene Ontology biological process

Genes (53):
batf, bmpr2a, bmpr2b, bptf, ccnl1a, ccnl1b, ccnt1, cica, cicb, fcho1, foxb1a, foxb1b, foxl1, foxo1a, foxo1b, helt, hnf1a, homeza, homezb, hoxa2b, hoxc3a, kmt2d, med31, mlxip, mtdha,
mtdhb, myf5, myf6, neurog1, pax6a, pax6b, runx2b, safb, sap30l, si:ch211-15d5, si:ch211-166g5, si:ch211-177d9, si:ch211-232b12, si:ch73-109d9, si:ch73-302a13, si:dkey-10f23, si:dkey-23i12, si:dkey-29b11, si:dkey-33g10, spaw, spi1a, spi1b, tada1, tead3a, tead3b,
tob1a, tob1b, zgc:122979

Set: med17
